# negative regulation of viral translation

Organism: Rattus norvegicus
Source: Gene Ontology annotations
Aspect: biological process
Evidence codes: ISO sequence orthology

Any process that stops, prevents or reduces the frequency, rate or extent of viral translation.

Genes annotated directly (1):
- Ifit1 (interferon-induced protein with tetratricopeptide repeats 1): involved in, ISO

Shown not to apply (1):
- Ifit1 : involved in, ISO

Identifier: GO:1904972
Synonyms: down regulation of viral protein anabolism; down regulation of viral protein biosynthesis; down regulation of viral protein biosynthetic process; down regulation of viral protein formation; down regulation of viral protein synthesis; down regulation of viral translation
Parent terms: is a negative regulation of viral process; is a regulation of viral translation
Regulates: negatively regulates viral translation
